# Genitalia Development (GO:0048806)

Organism: Homo sapiens
Source: Enrichr library GO Biological Process 2026
Set type: genes annotated to a Gene Ontology biological process
Resource: http://www.geneontology.org/

Genes (15):
- CHD7 (chromodomain helicase DNA binding protein 7)
- DCANP1 (dendritic cell associated nuclear protein 1)
- FOXF2 (forkhead box F2)
- HNF1B (HNF1 homeobox B)
- HSD17B3 (hydroxysteroid 17-beta dehydrogenase 3)
- LHCGR (luteinizing hormone/choriogonadotropin receptor)
- NEUROG1 (neurogenin 1)
- PKD1 (polycystin 1, transient receptor potential channel interacting)
- PTPN11 (protein tyrosine phosphatase non-receptor type 11)
- SHH (sonic hedgehog signaling molecule)
- STRA6 (signaling receptor and transporter of retinol STRA6)
- TBX3 (T-box transcription factor 3)
- TIFAB (TIFA inhibitor)
- WNT5A (Wnt family member 5A)
- WT1 (WT1 transcription factor)
